Set: hsa-miR-5047
Species: Homo sapiens
Database: Harmonizome dataset TargetScan Predicted Conserved microRNA Targets
Link: http://www.targetscan.org/cgi-bin/targetscan/vert_70/targetscan.cgi?mirg=hsa-miR-5047
Set type: microRNA
Association: target gene-microRNA associations predicted using conserved miRNA seed sequences
Measurement: association by computational motif search

Genes (353):
ZNF181, OTUD3, PMEPA1, ANK2, RBMX, CDK13, PCBD2, ARL5A, HOXC4, PHACTR3, PLEKHA7, SLITRK4, PELO, RERE, PALM2AKAP2, BPIFB2, CDK17, FBXO11, FHIP2A, FDX2, KIF23, MAP4K4, EZH2, DNAJC27, MAP3K13,
RHEB, BLMH, EYA3, MARCKSL1, IGDCC4, LIMA1, ANKRD34C, THEM6, ALDOB, A4GNT, SRXN1, DROSHA, CSMD1, SYS1, SFTPB, UBXN4, MTF2, KLHL31, PTPRN, YAF2, FRAT1, EDEM1, FBXO21, PAQR3, ATP2B1,
IKZF2, DPP10, NUBPL, HCN1, RHOV, GXYLT1, WAC, PRRT4, PHF19, MSI1, KMT2D, CADM4, BCL9, ARL15, TAF9B, PHF13, MDGA1, EFCAB14, RFX1, KIAA1549, B3GAT1, SMG7, ZBTB18, CARD10, CAPN1,
PLAG1, UVRAG, SEMA6C, CEP19, SEPTIN11, RICTOR, RAB1A, ZNF827, TOMM70, AMOT, FGD4, SRP19, KLHL28, PDIA3, SLCO3A1, NPR3, CRELD2, HMBOX1, NFAT5, CACYBP, FOXP4, ZMYND11, HSPA12A, NR2C2, RIMBP2,
SNX2, KLHL2, RPS6KB1, CECR2, DNAJA3, KCNAB1, SIRPB2, NIT1, CADM3, ATF7, DNMT3B, NAAA, TMEM266, GPD2, G3BP2, C6orf62, RPS6KA6, CHRDL1, MAP3K4, ATP8A1, EGLN2, EIF5, STAT3, HOOK3, OLA1,
NRAS, ZC3H6, HIPK3, BEND6, NBL1, DLGAP4, HNRNPA3, HSPA9, PAIP1, MICOS10-NBL1, VPS26B, PURB, CD93, STK38L, CCDC140, CALM3, PDCD10, PIK3R1, EGFLAM, BCLAF3, NOL4, KPNA3, USP31, FOXP2, UBE2V2,
ZFPM2, RBMS2, HECW1, TSHZ3, MVB12B, FNDC5, RIC8B, NAPA, ZSWIM6, SEPTIN6, SATB2, SNX27, ENTREP3, TMOD1, NFIB, PPP1R10, MBNL1, MARCHF3, PGAM1, ARHGEF12, GALNT7, DAG1, OSBPL6, PPIP5K2, SLC25A12,
SLC9A9, SLC17A7, PDSS2, ACIN1, UBE2G1, WDR20, PAQR9, STARD9, NEGR1, UBE2N, CLASP2, ZNF410, MSTO1, MAFG, TMSB10, DYRK2, RNF38, SLC35D1, MRTFB, SH3BP4, CDH2, SGMS2, ARID1A, DCC, TMEM132E-DT,
FNBP1, HIC2, ACVR2B, SYT6, DCX, RBM3, CPEB3, AQP9, RASSF8, KLHL15, PRKCE, ANK3, KIF5A, TLE4, PATJ, FOXJ3, HOXD10, IMPDH1, SCAMP2, SBNO1, DIPK2B, SLC5A1, REST, SLC41A1, PLXNA2,
FUT2, ADCYAP1, GPAT4, BACH2, NCAN, MXD4, DHX33, KMT2A, IMPG2, TCF4, STRN, FAM117B, ZNF48, TNRC6B, GSK3B, TPD52, RTP1, LCOR, DUSP9, ATP13A3, PHF24, TSTD2, FAM135B, SHROOM4, SMCHD1,
APBB2, FKBP1A, RIMS2, SMG1, BORCS7, EEIG2, AGFG1, ZNF507, TYW5, RETREG2, TBL1XR1, SCNM1, DPYSL5, TNFAIP8L2-SCNM1, L1CAM, GTPBP2, PAPPA, GSPT1, EPB41L1, MYO18A, ZFP14, CDK6, IDE, ZC3H12B, ITGA5,
OPHN1, CAMKK2, CAPN6, ZDHHC20, HRH1, RELT, SLC10A2, SIX4, SSH2, RASSF5, ARID3B, LINC02898, EIF4EBP2, RIMS1, COLGALT1, ATXN1L, ST3GAL3, BCAT1, PHF20, C6orf89, CUEDC1, PHF21A, NACC1, ROBO2, PAQR5,
TMEM184B, VDR, CELF2, KCNJ12, MBD1, FOXK2, MAPKBP1, MTF1, PDE4D, RAD9A, FUT9, TULP4, CIT, SPRY3, SP1, CRELD1, RUNX1T1, BBC3, NAT9, PCARE, SMPD3, REEP2, IGF2BP1, HIPK2, KLHL18,
ELAVL3, E2F3, DICER1, SRCIN1, NAA60, CMTM4, LIN7C, SPTB, MTHFR, CREBZF, CLEC16A, PLEKHM3, RBM33, N4BP2, HPCAL4, KCNA6, BAHD1, RIMKLA, POU2F1, MSRB3, INKA2, ILDR2, PEG10, SHISA6, SLC24A4,
NPTX1, WDTC1, NPTXR
